Endosomal Recycling
Homo sapiens, Enrichr library Elsevier Pathway Collection

Set type: genes taking part in a curated pathway
Resource: http://www.transgene.ru/disease-pathways/

Genes (32):
ARF1, ARF3, ARF6, CDC42, DNM1, DNM2, EEA1, EHD1, EHD4, EPN1, EPN2, EPN3, LDLR, PARD3, PDCD6IP, PIK3CG, PLD1, RAB10, RAB11A, RAB11FIP1, RAB11FIP2, RAB11FIP3, RAB11FIP5, RAB22A, RAB35,
RAB4A, RAB5A, RBSN, REPS2, SNX4, TF, TFRC
